Organism: Caenorhabditis elegans
Source: WormEnrichr library Anatomic Associations WormBase 2018
Set type: genes associated with an anatomical structure

Genes (54):
- abcx-1 (ABC transporter family G domain-containing protein)
- ace-2 (Carboxylic ester hydrolase)
- apl-1 (Amyloid-beta-like protein)
- arl-1 (ADP-ribosylation factor-like protein 1)
- blmp-1 (B lymphocyte-induced maturation protein 1 homolog)
- btbd-10 (BTB domain-containing protein)
- ceh-14 (LIM/homeobox protein ceh-14)
- ceh-88 (Homeobox domain-containing protein)
- cki-1 (Cyclin-dependent kinase inhibitor 1)
- cri-2 (Putative metalloproteinase inhibitor tag-225)
- cut-6 (Cuticlin-6)
- daf-4 (Cell surface receptor daf-4;Serine/threonine-protein kinase receptor;receptor protein serine/threonine kinase)
- dmd-3 (Doublesex- and mab-3-related transcription factor dmd-3)
- elt-3 (Transcription factor elt-3)
- H10E21.1 (Transposase)
- hpl-1 (Chromobox protein homolog hpl-1)
- inx-11 (Innexin;Innexin-11)
- inx-12 (Innexin-12)
- inx-13 (Innexin)
- itr-1 (Inositol 1,4,5-trisphosphate receptor itr-1)
- lin-29 (C2H2-type domain-containing protein;Zinc finger transcription factor lin-29)
- lin-44 (Abnormal cell lineage protein 44)
- lon-3 (Cuticle collagen lon-3)
- mab-23 (DM domain-containing protein mab-23)
- mfb-1 (F-box domain-containing protein)
- mlt-10 (Molting protein mlt-10)
- mlt-8 (uncharacterized protein)
- mom-2 (Protein mom-2)
- nas-33 (Zinc metalloproteinase nas-33)
- nas-36 (Zinc metalloproteinase nas-36)
- nas-37 (Zinc metalloproteinase nas-37)
- nhr-206 (Nuclear receptor)
- nhr-208 (Nuclear Hormone Receptor family)
- nhr-25 (Nuclear hormone receptor family member nhr-25)
- nhr-41 (Nuclear Hormone Receptor family;Nuclear hormone receptor E75;Nuclear receptor)
- nob-1 (Homeobox protein nob-1)
- nud-2 (Protein nud-2)
- peb-1 (FLYWCH-type zinc finger-containing protein peb-1)
- qua-1 (Protein qua-1)
- R09A8.5 (Protein TEX261)
- rncs-1 (ncRNA)
- sem-4 (Spalt-like protein sem-4)
- sma-3 (Dwarfin sma-3)
- smf-3 (NRAMP-like transporter smf-3)
- sur-5 (Acetoacetyl-CoA synthetase)
- sys-1 (Beta-catenin homolog sys-1)
- tmem-184 (Transmembrane protein 184B)
- unc-73 (CRAL-TRIO domain-containing protein;DH domain-containing protein;Rho guanine nucleotide exchange factor 26;Triple functional domain protein)
- vab-7 (Homeobox protein vab-7)
- vav-1 (Protein vav;Protein vav-1)
- vha-17 (V-type proton ATPase subunit e)
- wrt-1 (Warthog protein 1 N-product)
- wrt-4 (Warthog protein 4 N-product)
- wrt-8 (Warthog protein 8 N-product)

Gene set: hyp8(WBbt:0004381)
